Set: dffb
Species: Homo sapiens
Database: Harmonizome dataset GeneRIF Biological Term Annotations
Description: DNA fragmentation factor, 40kDa, beta polypeptide (caspase-activated DNase). Apoptosis is a cell death process that removes toxic and/or useless cells during mammalian development. The apoptotic process is accompanied by shrinkage and fragmentation of the cells and nuclei and degradation of the chromosomal DNA into nucleosomal units. DNA fragmentation factor (DFF) is a heterodimeric protein of 40-kD (DFFB) and 45-kD (DFFA) subunits. DFFA is the substrate for caspase-3 and triggers DNA fragmentation during apoptosis. DFF becomes activated when DFFA is cleaved by caspase-3. The cleaved fragments of DFFA dissociate from DFFB, the active component of DFF. DFFB has been found to trigger both DNA fragmentation and chromatin condensation during apoptosis. Alternatively spliced transcript variants encoding distinct isoforms have been found for this gene but the biological validity of some of these variants has not been determined. [provided by RefSeq, Sep 2013] (NCBI Entrez Gene Database, 1677)
Set type: biological term
Association: gene-biological term associations from literature-supported statements describing functions of genes
Measurement: association by literature curation

Genes (3):
ENDOG, FEN1, DFFB
